Papillary renal cell carcinoma type 2
Homo sapiens, Human Phenotype Ontology gene annotations

A type of papillary renal cell carcinoma in which the papillae are covered by large eosinophilic cells with pleomorphic nuclei, prominent nucleoli, and nuclear pseudostratification.

Identifier: HP:0006732
Parent terms: is a Papillary renal cell carcinoma

Genes with this phenotype in their diseases (1):
- FH (fumarate hydratase): Hereditary leiomyomatosis and renal cell cancer (ORPHA:523, occasional)
